Organism: Mus musculus
Source: Gene Ontology annotations
Aspect: biological process
Evidence codes: IEA electronic annotation; ISO sequence orthology; ISS sequence or structural similarity

Genes annotated directly (6):
- Rigi (RNA sensor RIG-I): involved in, ISS; IEA; ISO
- Dhx9 (DExH-box helicase 9): involved in, ISS; ISO
- Taf9 (TATA-box binding protein associated factor 9): involved in, ISO
- Ifih1 (interferon induced with helicase C domain 1): involved in, ISS; IEA; ISO
- Mavs (mitochondrial antiviral signaling protein): involved in, ISS; ISO
- Wnt5a (WNT family member 5A): involved in, IEA; ISO

Further genes annotated to more specific terms (66):
Adam10 Adam17 Axl C1qtnf4 Casp1 Casp4 Cd300lf Cd40 Cd74 Cdk5r1 Cpne1 Crebrf Csf1 Cxcr4 Edn1 Ezr Fadd Gas6 Gfi1 Hif1a Hpx Hspa1a Hspa1b Igtp Ikbke
Il1r1 Il7 Irf3 Irf7 Irgm1 Irgm2 Laptm5 Lsm14a Med1 Mmp12 Mmp8 Nlrc5 Nlrp6 Nrdc Pafah1b1 Parp14 Parp9 Prkn Rbm47 Ripk1 Ripk2 Rnf185 Rnf220 Sting1 Tbk1
Ticam2 Tlr2 Tlr4 Traf2 Trem2 Trim32 Trim41 Trim44 Trim56 Trim6 Tslp Txk Ube2k Usp27x Usp29 Zbp1

GO term: positive regulation of response to cytokine stimulus
Any process that increases the rate, frequency, or extent of a response to cytokine stimulus.
Identifier: GO:0060760
Parent terms: is a positive regulation of response to stimulus; is a regulation of response to cytokine stimulus
Regulates: positively regulates response to cytokine
Child terms with annotated genes: positive regulation of cytokine-mediated signaling pathway (66); positive regulation of response to type II interferon (8); positive regulation of response to macrophage colony-stimulating factor (2)
